Gene set: duplex
Species: Homo sapiens
Database: Harmonizome dataset GeneRIF Biological Term Annotations
Set type: biological term
Association: gene-biological term associations from literature-supported statements describing functions of genes
Measurement: association by literature curation

Genes (48):
ADAR, AGO1, AGO2, ALKBH2, APEX1, BRCA2, BRIP1, DDX11, DHPS, DHX36, DICER1, DMC1, DNMT3A, EIF4A1, EIF4B, EIF4G1, ERBB2, FBH1, GEN1, HBB, HLA-B, IAPP, IFIH1, L1CAM, MDM2,
MGMT, MIR122, MIR33A, MIR33B, MPG, MSH2, MSH6, MYC, NEIL1, POLQ, RAD51, RAD52, RIGI, RNASE1, RPA1, RPS3, STN1, SUB1, TARBP2, TP53, TSN, WDR83, XRCC5
